GO term: transcription initiation at RNA polymerase III promoter
Species: Aspergillus nidulans FGSC A4
Database: Gene Ontology annotations
Description: A transcription initiation process that takes place at a RNA polymerase III gene promoter. Transfer RNAs (tRNA) genes, as well as some other non-coding RNAs, are transcribed by RNA polymerase III.
Identifier: GO:0006384
Synonyms: transcription initiation from Pol III promoter; transcription initiation from RNA polymerase III promoter
Parent terms: is a DNA-templated transcription initiation; part of transcription by RNA polymerase III
Child terms with annotated genes: RNA polymerase III preinitiation complex assembly (1)
Aspect: biological process
Evidence codes: IBA biological aspect of ancestor; IEA electronic annotation

Genes annotated directly (2):
- ANIA_00407 (uncharacterized protein): involved in, IBA
- ANIA_04949 (transcription factor TFIIIC subunit TFC6): involved in, IBA

Genes annotated directly: involved in, IEA (6):
ANIA_00192, ANIA_00752, ANIA_02415, ANIA_05345, ANIA_06558, ANIA_10316

Genes annotated directly: involved in, IBA; IEA (4):
ANIA_01447, ANIA_03166, ANIA_07997, ANIA_07342

Further genes annotated to more specific terms (1):
ANIA_06575
